# manic symptom

Organism: Homo sapiens
Source: DisGeNET, all sources
Class: Mental or Behavioral Dysfunction

Score 0.3 or more (1):
CSRP1

Score below 0.1, mostly text-mined (15):
- COMT (catechol-O-methyltransferase)
- DLX4 (distal-less homeobox 4)
- DRD2 (dopamine receptor D2)
- EIF4EBP1 (eukaryotic translation initiation factor 4E binding protein 1)
- ENO2 (enolase 2)
- HTR2A (5-hydroxytryptamine receptor 2A)
- IL6 (interleukin 6)
- P2RX7 (purinergic receptor P2X 7)
- KMO (kynurenine 3-monooxygenase)
- PDLIM5 (PDZ and LIM domain 5)
- FASTK (Fas activated serine/threonine kinase)
- ATF7IP (activating transcription factor 7 interacting protein)
- DTNBP1 (dystrobrevin binding protein 1)
- ANKK1 (ankyrin repeat and kinase domain containing 1)
- DAOA (D-amino acid oxidase activator)

UMLS: C0746402
